C6orf72
Homo sapiens, Enrichr library BioPlex 2017

Set type: proteins that physically interact with the named protein or belong to its complex
Resource: http://bioplex.hms.harvard.edu/

Genes (45):
ACVR2A, ACVR2B, ADCY9, ADIPOR1, ARF5, ATP2B2, B4GALT5, B4GALT7, CALCB, CANT1, CHPT1, CLSTN1, CSGALNACT2, CTSV, DAG1, EPO, FGFR1, FLVCR1, GCFC2, GLCE, HS3ST2, HS6ST2, ITGB8, KIAA0319L, LDLR,
LMAN1, LRP11, LTBP1, MAN1A1, MPPE1, NDFIP1, NMU, NRP1, PCDHGA5, PDZD11, PLEKHA5, PTPRS, RNF149, SLC35F5, SMOC1, TFIP11, TNFRSF10B, TPST1, ULBP3, VAMP7
